Organism: Rattus norvegicus
Source: Alliance of Genome Resources disease annotations
Evidence codes: IEA electronic annotation

Associated genes (1):
- Kat6b (lysine acetyltransferase 6B): implicated via orthology, IEA based on KAT6B (Hsa)

Disease: Ohdo syndrome, SBBYS variant
A Ohdo syndrome that is characterized by blepharophimosis, ptosis and intellectual disability and that has material basis in heterozygous mutation in the KAT6B gene on chromosome 10q22.
Identifier: DOID:0060290
Synonyms: blepharophimosis and mental retardation syndrome, Say-Barber-Biesecker-Young-Simpson type; blepharophimosis-intellectual deficit syndrome, Say-Barber-Biesecker-Young-Simpson type; blepharophimosis - intellectual disability syndrome; blepharophimosis-intellectual disability syndrome, SBBYS type; mental retardation-unusual facies-hypothyroidism; Ohdo Syndrome, Say-Barber-Biesecker Variant
Parent terms: is a congenital hypothyroidism; is a Ohdo syndrome; is a Facies; is a Joint Instability
